Organism: Drosophila melanogaster
Source: Alliance of Genome Resources curated wild-type expression

Genes expressed here (1):
- T48 (Transcript 48): (embryonic stage 14, RNA in situ) PMID:1979146

Structure: abdominal segment 5 anterior compartment
Any embryonic segment anterior compartment (FBbt:00111533) that is part of some abdominal segment 5 (FBbt:00000026).
Identifier: FBbt:00007616
Parent terms: is a embryonic segment anterior compartment; part of abdominal segment 5; part of parasegment 10
